ectodermal dysplasia 7
Xenopus tropicalis, Alliance of Genome Resources disease annotations

A pure hair and nail ectodermal dysplasia that has material basis in homozygous or compound heterozygous mutation in the KRT74 gene on chromosome 12q13.13.

Identifier: DOID:0111660
Synonyms: ECTD7; ectodermal dysplasia 7, hair/nail type
Parent terms: is a autosomal recessive disease; is a pure hair and nail ectodermal dysplasia
Evidence codes: IEA electronic annotation

Associated genes (3):
- krt78.2 (keratin 78, gene 2): implicated via orthology, IEA based on KRT74 (Hsa)
- krt78.4 (keratin 78, gene 4): implicated via orthology, IEA based on KRT74 (Hsa)
- krt78 (keratin 78, gene 1): implicated via orthology, IEA based on KRT74 (Hsa)
